activation of csk by camp-dependent protein kinase inhibits signaling through the t cell receptor
Homo sapiens, Harmonizome dataset Biocarta Pathways

Link: http://cgap.nci.nih.gov/Pathways/BioCarta/h_CSKPathway
Set type: pathway
Association: protein-pathway associations from curated pathways
Measurement: association by literature curation

Genes (43):
- ADCY1 (adenylate cyclase 1)
- ADRA1B (adrenoceptor alpha 1B)
- ADRB2 (adrenoceptor beta 2)
- AGT (angiotensinogen)
- AGTR2 (angiotensin II receptor type 2)
- CCL11 (C-C motif chemokine ligand 11)
- CCL4 (C-C motif chemokine ligand 4)
- CCR3 (C-C motif chemokine receptor 3)
- CCR5 (C-C motif chemokine receptor 5)
- CD247 (CD247 molecule)
- CD3D (CD3 delta subunit of T-cell receptor complex)
- CD3E (CD3 epsilon subunit of T-cell receptor complex)
- CD3G (CD3 gamma subunit of T-cell receptor complex)
- CD4 (CD4 molecule)
- CHRM1 (cholinergic receptor muscarinic 1)
- CREBBP (CREB binding lysine acetyltransferase)
- CSK (C-terminal Src kinase)
- CXCL12 (C-X-C motif chemokine ligand 12)
- CXCR4 (C-X-C motif chemokine receptor 4)
- EDN1 (endothelin 1)
- EDNRA (endothelin receptor type A)
- EDNRB (endothelin receptor type B)
- F2 (coagulation factor II, thrombin)
- FPR1 (formyl peptide receptor 1)
- GNAS (GNAS complex locus)
- GNB1 (G protein subunit beta 1)
- GNGT1 (G protein subunit gamma transducin 1)
- HLA-DRA (major histocompatibility complex, class II, DR alpha)
- HLA-DRB1 (major histocompatibility complex, class II, DR beta 1)
- HTR2C (5-hydroxytryptamine receptor 2C)
- LCK (LCK proto-oncogene, Src family tyrosine kinase)
- P2RY2 (purinergic receptor P2Y2)
- PRKACB (protein kinase cAMP-activated catalytic subunit beta)
- PRKACG (protein kinase cAMP-activated catalytic subunit gamma)
- PRKAR1A (protein kinase cAMP-dependent type I regulatory subunit alpha)
- PRKAR1B (protein kinase cAMP-dependent type I regulatory subunit beta)
- PRKAR2A (protein kinase cAMP-dependent type II regulatory subunit alpha)
- PRKAR2B (protein kinase cAMP-dependent type II regulatory subunit beta)
- PTGER1 (prostaglandin E receptor 1)
- PTPRC (protein tyrosine phosphatase receptor type C)
- TRA (T cell receptor alpha locus)
- TRB (T cell receptor beta locus)
- ZAP70 (zeta chain of T cell receptor associated protein kinase 70)
